Organism: Homo sapiens
Source: Harmonizome dataset DepMap CRISPR Gene Dependency
Set type: cell line
Association: gene-cell line associations by sensitivity of cell line to gene knockdown
Measurement: relative cell proliferation

Genes (1426):
RCCD1, GLIS3, GFRA1, EIF1B, ARL4C, DCDC2B, PACRG, ARRDC3, NKIRAS1, ATP2B3, NRCAM, CCN1, CST7, EFNA5, AGPAT5, SQSTM1, HES4, TNS1, CSGALNACT2, HPCA, RNF44, CARMIL1, PPP1R15A, ZNF276, DUSP1,
CFAP126, CALY, ZNF780A, POMT1, RNF126, ZSCAN22, ARHGEF18, CFAP119, BACE2, TXLNA, TIGD7, ACOT13, SLITRK4, RELL2, SEC31A, PRR23C, RENBP, FAM184B, PLPP2, TMEM178B, ZNF18, MARCHF7, BRINP3, ZUP1, RGS14,
IFITM1, SIKE1, OR14C36, ANKRD13C, KLHL20, SCRN3, IQCC, KLF6, SIDT2, SLC22A5, LRRC25, FBXO33, HM13, SEPTIN12, MOCS2, DNAJC7, POLL, NFIC, SAC3D1, ZFYVE9, DCST1, ACBD6, LRG1, SLC4A9, SCUBE1,
GTF2IRD1, ZNF350, YWHAQ, ERICH6B, ZNF578, NME1, PHPT1, IFT27, PLK2, MOAP1, MSN, CTSL, PRTN3, USP3, F13B, ERLIN1, UBTD1, GNG10, PDXP, TAS2R38, ZNF326, THBS1, NRP1, FAM163A, CAPN11,
CCDC28B, LPO, SERTAD4, GCDH, PROC, HSD17B1, NYAP2, NID1, SYNJ2, TBC1D32, PHLDA2, TWSG1, EOGT, TMEM254, CLIP3, TGFB1, MAP1LC3C, PRMT6, SH3TC2, ZSCAN20, APOBEC3H, NAV1, SNX21, ASB10, ABCG1,
L1CAM, NEGR1, BTBD1, CRH, TNR, KREMEN2, DGKB, NEDD4, RBPMS, CBX6, OIT3, D2HGDH, ATG14, AGRN, JAG1, SPIDR, CACNA1I, ALKBH3, NECTIN2, VAMP3, LRCH1, ASIC2, ZSWIM2, SH3KBP1, ADPRS,
SIMC1, PPP4R3B, ARHGAP4, PRSS48, MCU, RUFY3, CDK5, DNAJC1, CARD16, TMED9, CDC42EP4, CFAP65, BAMBI, CRB3, MCEE, REM2, OR5M9, HTR3E, C2orf42, FBXL15, HIF1AN, TRPC4AP, FREM2, SHROOM3, MIER3,
TPP2, NRIP3, AZIN2, OR13H1, FAM161A, CAMSAP2, RAB33A, CEACAM3, CLEC2D, PIGM, EIF4G3, RAB25, NAA16, UCK1, IGFN1, EIF4EBP3, TUSC3, BRI3BP, TOR4A, PCDH10, MSRB2, RAPH1, ILKAP, KLHL17, RNF214,
MMP25, PUS10, LINGO1, TAX1BP1, ARL6IP5, CORO7, TMED5, WHRN, TRPM8, TMEM39B, OBI1, SEC23IP, RBL1, CERK, BMP6, DRC8, AMIGO2, UPP1, ARPC5, IGFBP1, UGT1A4, P4HTM, MRM1, LRRC73, C4orf51,
SPG7, EMX1, FAM162A, PDGFC, SGSH, TMEM38B, S100PBP, CPSF7, NIPSNAP3B, C2orf69, PEX26, ZNF608, KDM4D, MMRN2, EPHX4, PPIP5K2, BBIP1, GNA13, MAFA, CATSPER4, SH3YL1, SOHLH1, TMEM14C, NCKAP5, SLC24A5,
ZNF304, PANK3, NAP1L1, OR2T27, CTF1, CD74, SAMD11, PIP4P1, BCL10, PARD6G, BLOC1S1, SLC38A4, NDUFA7, EFNB3, ENDOD1, MXI1, RASGEF1A, EPHA4, RARA, CALML5, PRDX4, RNF115, CCDC178, HADH, USP33,
TM2D3, CXorf65, ACAD11, ME2, LPGAT1, ZNF662, KHDRBS1, MAPK15, TSSK3, RGL2, GBP1, TYW3, CFAP276, DPP7, BRICD5, H1-4, RNASET2, GPRIN1, TRAPPC9, POU6F2, SLC16A3, CCDC27, SVIP, TTC9C, TYROBP,
BICDL2, DKK1, PEAK3, ZZEF1, SETX, PPARA, IL17RD, TMEM161B, MORN1, VPS26B, CRB2, DNALI1, PTGES2, ZNF257, EML6, F3, KLHL18, CARD10, WDR62, LILRB2, FGD6, PANX3, PAQR3, DNM1, PPOX,
ORMDL1, PCDH7, SIRT3, SLC14A1, NUTM2G, ZNF174, PACSIN3, LMO7, JMJD8, POLH, TRABD2B, SCN9A, ARRB1, NAGLU, FBXW7, OR8D1, CATSPERB, OPTC, CFAP61, HPCAL4, MECP2, GALNT12, CLDN10, ANAPC16, ZPBP2,
CSNK1G1, FHIP1A, DACH1, TTC17, CASP4, ZNF474, MNT, EDIL3, C18orf63, LYZ, TRIM35, ADH1A, SLC66A3, RB1, KDM4B, UBAC2, OCLN, KLHL30, NPEPL1, NMRAL1, SAXO6, NPY5R, TATDN3, TRAFD1, RBM7,
ZNF48, BAG6, HOXD11, EPN3, CHAMP1, HRH3, PDE7B, FEM1B, CCL3, ULK2, KRTAP5-5, PLEKHB2, PRKCI, TMC3, PLEKHG4B, DDI2, MOB3A, CA11, TXNDC2, PTK6, VIM, GNRH1, ELF3, CFAP77, SLC25A30,
TYMP, GLS, FBXO4, OR2T35, OSCP1, CNGA2, DIABLO, SMIM12, USP20, BORCS5, LGALS3BP, CCDC74B, CPXM1, RADX, XTBD1, STK31, ZNF367, STUM, PAX8, ITGB6, CYB561D1, PCGF6, DCXR, NIPA1, REEP1,
GLRA3, FHIP2A, RFX4, FNIP2, ZNF692, TAGAP, PCDHA11, WASHC3, KCTD17, FAM107A, PAQR4, CAMKMT, ALOX5AP, PATZ1, THOP1, DNAJC6, MAST2, SLITRK5, KLHL26, TTL, SAMHD1, CAPN1, ZCCHC17, SUN2, GALR3,
S1PR3, KDELR1, PMS1, TDRD6, OPN1LW, HCFC1R1, DEFB115, PFKFB4, SIAE, GLMP, SPATA7, C1QTNF9, MXD1, SLC25A22, HNRNPA0, PEX12, TBC1D10B, KDELR3, IFT74, GSTT2B, THAP10, C5orf22, TMEM238, SMYD5, BTN3A3,
BTBD7, UBTD2, YWHAB, TMBIM1, DEFA5, GALK1, TM7SF3, NME3, RAB39B, HSPB6, CTSH, TCEAL2, NCOA6, LCK, SLC35F6, RETREG1, DNAJC4, IFNA1, TOP1MT, ZNF500, FBRSL1, PODXL, PGP, TMEM213, H2BC18,
MBIP, ZC3HAV1, ATG10, TEKTIP1, PHYKPL, ARX, FLOT2, TEKT2, PIGX, FASTKD3, MCUR1, DPH7, VWCE, MRPL1, CAMKK1, WIPI1, SERPINB6, LAMC2, TSTD1, LCTL, FAM47C, DEDD2, INSRR, DUS1L, TBC1D13,
GSTM4, PRSS8, LMBR1, CLPP, UQCC4, HSD17B7, SPATA31G1, RPS6KB1, RPS6KC1, MPZL1, C1orf52, MREG, MAFG, OR5B12, TTC13, RBBP7, ST6GALNAC2, LMOD3, PAX2, QPCTL, CMKLR2, ZNF619, SOSTDC1, ABCB5, NRG2,
PARD3, HSD11B1L, TMEM9B, MUC1, UNG, SH3BP5L, RPE65, PEX6, PRR7, DAPK3, FRA10AC1, BAIAP3, KRTAP13-2, GFI1B, PLBD1, LCN6, BTBD18, SYCE1L, THAP9, CCNYL1, PFN4, TDRD12, KCNG3, WFIKKN1, HOXC5,
AZU1, ATPAF1, AQP10, RNF167, AP1G2, NT5C, HIPK1, ZNF334, STX10, UBAC1, ERCC8, METTL2B, CADM1, DHRS11, SS18L1, GPR108, AQP2, XCL2, GPA33, COPRS, TM2D2, SFXN1, SEPTIN9, OR2L13, QRFPR,
NEXN, B4GALT5, C21orf91, OCIAD1, SERPINB10, RIPPLY3, OR5B17, STH, TTC7B, OR51L1, BICD1, ASCL5, CBLB, PSEN2, CREB3, C6orf58, AMDHD2, APH1B, COLGALT1, GRIP1, ERLIN2, FCRLB, C1QTNF9B, MT1F, PECR,
TMEM43, MTDH, UBE2G1, DYRK1A, UGCG, SEMA4F, SECISBP2L, TJP3, CDKN1A, NT5E, ACER1, TMEM139, STXBP5L, CZIB, C2orf68, PUM2, SLC6A12, NCLN, DBT, UTF1, NINJ1, MRTFA, KIF3C, C3orf70, RAPGEF5,
ATG3, ACSF2, CCL19, AGBL3, ZNF526, ETFA, C1orf74, TOMM20L, FAM8A1, INHBA, SNAP29, SPINDOC, FGL1, CD63, MALT1, OR5I1, RAB24, RAB8B, SPINK4, TRIM27, RAB22A, GPR101, TMOD3, CXCL3, OR52E8,
MAPRE2, GASK1B, FAM193B, DCBLD2, CACUL1, LASP1, ADAM7, SLC17A1, TPBG, CLDN18, PATL1, SLC25A10, VEZF1, ZNF346, FFAR4, MORC4, MRGPRX1, ARB2A, CIRBP, CHUK, ARAP3, MINAR1, TMEM100, ZNF638, GRIK2,
OVGP1, PLPPR3, TRIM49D1, MMP23B, KLF13, GBE1, CDH12, TMEM208, RFXANK, LCNL1, GLYATL1, KIAA1191, NET1, S1PR4, ECPAS, SNAP91, GNL1, STRN, CTSV, TMEM87B, HLA-DMA, FAM13C, KLK1, RIN1, SLC30A10,
THAP7, BDNF, S100A2, KRTAP5-6, NENF, ASB6, OR9G1, AP3B2, OCEL1, DYNC1LI1, FAM120A, ST7, RAB3A, MAS1, PPP2R5C, WNT3A, ANO4, SHOC1, PRMT7, SHISAL1, CRYAB, USF1, PRKAG1, SERINC1, MIGA1,
SVOPL, PHKG2, AVPR1B, ZNF728, PIAS4, POM121L2, PTPRG, VILL, ROPN1L, RPL22L1, QTRT2, CHSY3, LRRC8E, NUDT16L1, CEP164, NEIL1, EHD1, HSD17B8, TRPM5, RAB11FIP1, CPEB1, B4GALT6, YIPF4, NTRK2, SYT11,
RGS18, CEP19, NPBWR2, POPDC1, CHMP4C, C1QL3, SBNO2, SGCA, ACD, BLTP3B, RAB38, STOML2, C8orf88, FABP7, RGS12, SULT1C2, SMPDL3B, RASA4B, TARBP1, TBC1D5, MIB1, SETD5, PFKFB3, SLCO1A2, IVL,
RALY, FAF1, STOML1, DYTN, TATDN2, HMMR, TSSK6, INSIG2, SLC35F2, CD33, NAPRT, CMTM3, FSD2, LIMCH1, TINAG, PTPRO, NPL, HNF1B, KRTAP19-5, ZNF695, FAHD1, FADD, GLIPR1L1, PCDHB15, POFUT3,
NUDT12, MEOX2, IRF2BP1, SHPK, GPR151, ST8SIA5, BBLN, S100A3, NAGS, WASHC5, TRMT1L, SLC25A29, NOS3, TOM1L1, RAB3IP, CAMK1, DHRS1, MACC1, TESK2, PDE6D, SLIT1, C16orf89, MSRB1, NDEL1, SNORC,
TYW2, PHKA2, COA8, GCC1, ZNF778, PLAAT2, SWI5, IL9R, RIMBP3, TUBB1, CDH9, STPG3, DNAJC24, SORCS2, UBE2Q1, VCPIP1, ADPRM, CENPB, SHFL, SMIM10, ZNF25, IRX6, ZNF843, SFTPA2, CYP3A4,
HTR4, ZNF747, TIGD2, HECTD1, PRMT2, SDF2, CACNA2D4, HOMER2, DEAF1, MEGF11, TGOLN2, ATG101, TENT2, UCHL3, KIF26B, EVA1B, GTF2I, LAT, HELQ, LARGE1, ADAMTS4, CTDSPL2, CRYGB, LIPN, CIMIP2A,
IGFBP3, YWHAG, HMOX2, GOLGA3, RNF169, FBXL16, ATOH7, CFDP1, KCNK3, NPBWR1, HK2, PUM1, PAPSS2, PLEC, SLC38A1, MPND, ZDHHC2, OR2H1, TRAT1, UBE2D2, DUSP19, ZNF185, ZMYND19, ZNF430, ENDOU,
GPX8, FAM110C, SLC35E1, NSMAF, BTBD2, WFDC2, KRT222, CMC4, FLNA, SLC25A41, TRAM1L1, NAF1, SSTR1, THSD4, SLMAP, CIDEC, SLC29A4, ZNF100, LCN15, HRAS, TUSC2, MS4A5, MEFV, UGDH, EAF2,
ITGA6, ZFAND1, ZNF770, MXRA5, SNN, TNNI2, TMEM170B, SLCO4A1, MATN3, RNF152, PEF1, RLBP1, BCAP31, NLRP4, DKK3, MUC20, SH2D2A, FRMD7, VPS8, AMBRA1, TM4SF4, UHMK1, HOXA11, MAP3K19, ZBED4,
DAOA, PKHD1L1, ZNF324B, PPP1CC, TOR3A, HBEGF, MAPK14, PHYHIP, MPV17L2, CAMK2G, PYGM, CXorf58, WDR13, DMD, C1orf53, ANGEL2, KCNB1, NEU3, VEGFA, TMEM205, UBL4A, ZIC3, ANKRD11, NUDCD2, CRACR2B,
STT3B, CRB1, HOXD3, OR9A4, ATP8A2, PYROXD2, ZNF277, ARMCX1, STAC, UIMC1, LDLRAD3, DOK6, MTF2, SLC2A8, PDK3, TMEM263, CLIP4, NANOS1, MXD3, TMPRSS11A, JPH1, LAGE3, JAK3, TNNC2, ARHGAP31,
GGA3, PPP2CB, PMM1, ADCK5, USP44, IGFLR1, ACSM4, ACSL1, EDAR, IGSF6, LGALS14, TUBB6, SLC43A1, CCDC38, LOXHD1, ZNF714, SLC23A2, SLC25A42, NIPAL4, PSME3, MAST1, ZNF766, GLIPR1, SLC17A3, CCKBR,
LPAR6, SLC4A5, HOMER3, FEV, SRSF5, PAQR8, ZNF665, KISS1R, HNRNPUL2, ORM1, RSAD1, ANKRD39, ABCF3, CABLES2, CCRL2, CEP72, DNAI3, PGPEP1, FAM76B, SHISA2, ITM2B, RAB21, TRIM63, TXK, CCNL2,
FAM3A, EBF4, FHIT, SAAL1, ZFP82, STARD3, TLCD2, ROBO3, F2R, KLK8, SLC71A1, CPNE5, POTEH, SLC25A14, DSG1, KCNJ4, LBH, BRK1, TMEM59, CIB1, THAP3, C20orf144, USP4, ATXN7L3, ATP10B,
CNOT12, LARP6, SLC30A9, KRTAP4-4, ZNF865, TLL1, NXNL2, PITX3, STX12, PURB, VSNL1, DRC5, GGH, CHRNG, HCST, MAIP1, PELI2, VWC2, FBLN5, PPP1R3B, PCMT1, COL8A2, POU3F3, SLC25A53, KRTAP15-1,
APPL2, LYPD5, UBD, RELCH, ZNF10, FNDC3B, P2RY13, CYBA, P3H4, TYW5, TCF7L1, ARMC8, CFAP97D1, HEXD, PCSK9, RMND1, APRT, UGT1A8, ASZ1, MATN4, FNDC11, GOLIM4, SFT2D1, RUSC1, STUB1,
PLA2G1B, NCAN, SPOCK1, ZBTB46, SMYD3, PAQR6, SACK1G, RNF24, MERTK, PEX1, ANKRD31, PBXIP1, FIBCD1, AMMECR1, H2AC8, DLGAP5, PSME4, RMND5A, HNRNPA2B1, SLC2A12, COG7, SFXN5, SELENOH, DGKH, FKBP2,
TM6SF2, ZNF468, RBM47, ODAD3, BARX1, PLPP3, UQCC5, GDE1, BAZ1B, FKBP7, FKTN, DERL2, ANP32E, PPM1D, TDP2, MRNIP, H3C6, UGT2B28, PEX19, RXRA, ALPK2, GLI4, IRS2, CLTCL1, GSTA5,
CCDC142, OR4K2, STING1, GSTK1, POLDIP3, UBAP1L, SLC20A1, CREB3L2, FBXO21, DMRTB1, TBC1D20, SERPINA3, NRN1, NIBAN3, MTHFS, FAM153A, CCNG1, ANKRD1, ID2, FKBP1A, ANHX, HRH4, IRAK2, RHEBL1, GLRX3,
NHERF1, VWA7, RNF166, SSNA1, MPP1, CTNNA2, PXN, TMED3, CCDC184, CHST13, VIPR2, GSTP1, UBE2O, RAB13, ZFP36L1, SAMD15, PEX13, TMIE, PCNX3, VN1R1, RANBP3L, PALM, HOXB4, EPG5, SLCO3A1,
BACE1, TM9SF3, ZNF610, ZMIZ1, TCEAL4, SERTAD1, SLC71A2, CHRD, SLC35F3, GPCPD1, HIP1R, FLT4, RAB11FIP2, TPGS1, SULT1B1, CHAC1, ENO3, PLEKHJ1, TSFM, TMEM94, CCDC170, EEF1D, CNTNAP4, PTGR3, NLRP2,
C10orf120, NOL3, IL3, SPAG16, CACNG6, AMFR, HPRT1, KCNJ9, SLC35D1, SIGLEC11, EEF1AKMT3, RBM34, GLIS2, PIGS, MARCHF4, RMDN2, FYRD1, SHCBP1, RB1CC1, BANF2, BPHL, ESPNL, CCDC17, GNLY, TRIM38,
DAXX, PHKB, STX11, RNF181, NTF3, TRPM4, TRIM39, CPNE2, EGFL7, TWF2, CHRND, PDF, TMEM178A, PREP, AGO3, SMURF1, SCAF11, CIAO2A, GTSF1, BTBD17, SERF2, KRCC1, ATN1, EPYC, TGFBRAP1,
GOT2, UCMA, PAIP1, PNMA2, PARD6B, ZFYVE27, RCSD1, ISYNA1, C2CD5, USP12, MLN, PCM1, AKT1, ECHDC2, TMEM63C, UXS1, NLRP12, SH2D7, CEP78, CCR3, CANX, PHLDB1, NME2, KIAA1614, GSPT2,
RAB31, ZDHHC14, RCN3, NXN, TCF20, SLC15A4, ALOX5, DUOXA2, H1-2, ID1, GPR119, DCAF8L1, MAP3K11, ZNF746, RIPK1, ARHGEF2, ZBTB24, GOLGA2, LAYN, TNFRSF12A, HSF5, CMTM8, UCHL5, BEAN1, PEX14,
RASSF4, CCNI, CIBAR2, GBX2, SIGLEC12, IGSF3, ZNF417, CTBP2, PHLDA1, PNCK, PATE3, PRDM15, TGFA, EHBP1L1, SRRM2, CARM1, GET4, NOCT, SPAG9, SLCO2A1, SLC35E4, ARSH, KRT26, F9, UGT2A3,
RNASE7, DPH1, TIMM17A, SPMIP6, GUCY1B1, ID4, CAST, DRP2, GBX1, GRM7, GPR21, ARV1, TM9SF1, IGF1R, NT5DC1, ARHGDIA, DNAAF4, PRDX1, B4GALT2, ARPP19, BIN1, ZFAND5, CACYBP, G3BP1, DCHS1,
STK40

Gene set: NCIH28
Pleural Mesothelioma, Epithelioid Type cell line (Cancer Dependency Map)
Link: https://depmap.org/portal/cell_line/ACH-000648
